Organism: Homo sapiens
Source: CellMarker 2.0
Tissue: Lymphoid tissue
Condition: normal

Marker genes (1):
- COL1A1 (collagen type I alpha 1 chain): experiment (PMID 31010835)

Cell type: Fibroblast, Lymphoid tissue
Cell Ontology: CL:0000057
Papers: Single-Cell Lymphocyte Heterogeneity in Advanced Cutaneous T-cell Lymphoma Skin Tumors. Clinical cancer research : an official journal of the American Association for 2019 (PMID 31010835)
